NSL1 (Homo sapiens): relations recorded in MSigDB transcription factor motif sets

NSL1 has its expression controlled by HNF1A; LEF1; MEIS1.